# actin polymerization or depolymerization

Organism: Homo sapiens
Source: Harmonizome dataset GO Biological Process Annotations 2015
Set type: biological process

Assembly or disassembly of actin filaments by the addition or removal of actin monomers from a filament. (Gene Ontology, GO_0008154)

Genes (38):
- ABI1 (abl interactor 1)
- ABI2 (abl interactor 2)
- AIF1 (allograft inflammatory factor 1)
- ANG (angiogenin)
- AQP2 (aquaporin 2)
- ARHGAP6 (Rho GTPase activating protein 6)
- CATIP (ciliogenesis associated TTC17 interacting protein)
- CFL1 (cofilin 1)
- CFL2 (cofilin 2)
- COBL (cordon-bleu WH2 repeat protein)
- CTTN (cortactin)
- DIAPH1 (diaphanous related formin 1)
- DIAPH2 (diaphanous related formin 2)
- DSTN (destrin, actin depolymerizing factor)
- ENAH (ENAH actin regulator)
- EVL (Enah/Vasp-like)
- GAS7 (growth arrest specific 7)
- GHRL (ghrelin and obestatin prepropeptide)
- GHSR (growth hormone secretagogue receptor)
- GSN (gelsolin)
- JAK2 (Janus kinase 2)
- MICAL1 (microtubule associated monooxygenase, calponin and LIM domain containing 1)
- MICAL2 (microtubule associated monooxygenase, calponin and LIM domain containing 2)
- MICAL3 (microtubule associated monooxygenase, calponin and LIM domain containing 3)
- MICALL2 (MICAL like 2)
- MSRB1 (methionine sulfoxide reductase B1)
- MSRB2 (methionine sulfoxide reductase B2)
- MTSS1 (MTSS I-BAR domain containing 1)
- PREX1 (phosphatidylinositol-3,4,5-trisphosphate dependent Rac exchange factor 1)
- RAC1 (Rac family small GTPase 1)
- TTC17 (tetratricopeptide repeat domain 17)
- VASP (vasodilator stimulated phosphoprotein)
- VIL1 (villin 1)
- WAS (WASP actin nucleation promoting factor)
- WASF1 (WASP family member 1)
- WASF3 (WASP family member 3)
- WASL (WASP like actin nucleation promoting factor)
- WIPF1 (WAS/WASL interacting protein family member 1)

Link: http://amigo.geneontology.org/amigo/term/GO:0008154
